# ppGpp iModulon

Organism: Acinetobacter baumannii AB5075
Source: iModulonDB, dataset precise139
Method: independent component analysis of an RNA expression compendium
Expression variance explained: 4.08%

Member genes:
- rimM (ABUW_0321): 16S rRNA processing protein RimM [Translation, ribosomal structure and biogenesis]
- ABUW_0381: DEAD/DEAH box helicase [Replication, recombination and repair]
- rpsJ (ABUW_0405): ribosomal protein S10 [Translation, ribosomal structure and biogenesis]
- ABUW_0448: HAD-superfamily subfamily IB hydrolase [Amino acid transport and metabolism]
- xpt (ABUW_0458): xanthine phosphoribosyltransferase [Nucleotide transport and metabolism]
- ABUW_0650: hypothetical protein
- ABUW_0651: hypothetical protein [Function unknown]
- ABUW_1104: oxidoreductase [Energy production and conversion]
- fis (ABUW_1533): transcriptional regulator, Fis-type [Transcription]
- rpsR (ABUW_1547): ribosomal protein S18 [Translation, ribosomal structure and biogenesis]
- rpsF (ABUW_1548): ribosomal protein S6 [Translation, ribosomal structure and biogenesis]
- ABUW_1725: hypothetical protein
- ABUW_1945: methylenetetrahydrofolate reductase domain protein [Amino acid transport and metabolism]
- rpsT (ABUW_2216): ribosomal protein S20 [Translation, ribosomal structure and biogenesis]
- ABUW_2681: hypothetical protein
- csp1 (ABUW_2690): cold-shock DNA-binding domain protein [Transcription]
- ABUW_2696: hypothetical protein
- ABUW_3124: major facilitator superfamily MFS_1 [Carbohydrate transport and metabolism]
- ABUW_3155: hypothetical protein [Function unknown]
- rpmI (ABUW_3285): ribosomal protein L35 [Translation, ribosomal structure and biogenesis]
- purU (ABUW_3427): formyltetrahydrofolate deformylase [Nucleotide transport and metabolism]
- rpmB (ABUW_3430): ribosomal protein L28 [Translation, ribosomal structure and biogenesis]
- rpmG (ABUW_3431): ribosomal protein L33 [Translation, ribosomal structure and biogenesis]
- infA (ABUW_3457): translation initiation factor IF-1 [Translation, ribosomal structure and biogenesis]
- ABUW_3543: hypothetical protein [Function unknown]
- ABUW_3881: matrixin superfamily [Function unknown]
- rnpA (ABUW_3905): ribonuclease P protein component [Translation, ribosomal structure and biogenesis]
- rpmH (ABUW_3906): ribosomal protein L34 [Translation, ribosomal structure and biogenesis]

Function: Stringent response iModulon identified by comparing to E.coli PRECISE 2.0 iModulome
Category: Stress
